Organism: Saccharomyces cerevisiae
Source: ChIP-Atlas target genes
Method: ChIP-seq peaks within 1 kb of the transcription start site, averaged over public experiments; at most 1,000 genes are listed

Genes ranked by mean peak score (1000):
UBI4, RUB1, RPS27A, ENT4, RPN4, RPL36B, HSP78, ZPR1, YGR210C, APJ1, SSA4, HSP42, SSE1, FES1, MBF1, BUD7, HOR7, TAD2, KAR2, HSP10, AHA1, LCB5, HSP60, MSC3, CPR6,
COA4, SIS1, LST8, BSC5, BTN2, TAH11, SSC1, STI1, BUB3, YAR1, HSP82, HSC82, YDJ1, MTQ1, ERD2, TDH3, YGR146C-A, NAT2, ECL1, SSA2, POM33, CUR1, POP3, HCH1, PGK1,
ADP1, YOR268C, HRK1, SNQ2, TKL2, TEF2, TEF1, YGR161W-C, RTS3, TYE7, MDJ1, HSP12, SSA1, EFB1, YBR071W, HSP26, ERO1, YLR162W, YLR161W, YLR159W, YLR156W, RRT15, ISA1, HSP104, RPS8B,
APA1, NIS1, GIR2, CTH1, SPO24, RPA14, HOM2, CPR1, UBC8, UBC4, UBC12, UBC11, SAM35, KSP1, IRA2, YBR085C-A, YAP6, YPR158C-C, YPR137C-A, YPL257W-A, YOL103W-A, YML040W, YLR256W-A, YLR227W-A, YLR157C-A,
YJR026W, YGR038C-A, YER137C-A, YDR365W-B, YDR365W-A, YDR261C-D, YDR261C-C, YAR010C, NCA3, ASF1, YPR137C-B, YJR028W, SGT2, YGR027W-A, YPT1, ACT1, YLR227W-B, YNL054W-A, YJR027W, YGR038C-B, OLA1, ESF1, YDR262W, YER034W, EDC2,
YPL257W-B, YLR157C-B, YER138C, YPR158W-A, YOR142W-A, YOL103W-B, YML039W, YDR098C-A, YBR012W-A, NDJ1, TMA10, AGP3, YJR029W, YGR027W-B, YHR173C, ENO2, ENO1, YLR108C, AHP1, TPI1, VIR1, PNC1, PAC1, TDA4, STE24,
PHM8, ARB1, VPS71, UGP1, AIM26, YMR046C, YMR045C, YBL005W-B, YBL005W-A, YHR054C, CUP1-2, CUP1-1, YAH1, BNA1, YFL051C, YER138W-A, YKR041W, YIR018C-A, YLR159C-A, YLR157C-C, YLR156C-A, YLR154C-H, MUD1, YGL007C-A, PMA1,
GPM1, UPS2, APS1, IXR1, SVL3, TIM17, SFH5, YNL054W-B, POR1, ALG14, ALD6, URN1, PIN3, REG2, REB1, SSE2, TUB4, TUB3, TUB2, TUB1, ZEO1, SHR5, YPR158C-D, UTR5, STE20,
SHU1, MTC7, MRP4, HYP2, ANP1, PHO85, YRB1, YDR003W-A, RCR2, GIC2, HXT3, YMR051C, YML045W-A, YGR161C-C, YER159C-A, YDR316W-A, YOR192C-B, YOR192C-A, YGR161W-B, YFL002W-A, YDR210W-B, YCL019W, PEX27, HXK1, OYE3,
DAP1, MRM1, HIS3, DED1, ZRG8, YDR098C-B, YML100W-A, TSL1, CUE4, RPA34, ERV29, SPG4, ILV2, YDR246W-A, VHS1, TRS23, TIP1, ENT5, GCD6, MOR1, KEI1, FRE4, HLJ1, YPR063C, ROX1,
MCM3, YGR050C, FMP48, YHR175W-A, MDY2, CTR2, FLO9, ADR1, RAD57, YPP1, SNG1, YGP1, NCE102, PRM5, HIS5, YNL284C-B, YNL284C-A, YMR050C, YER160C, PDR5, SEC31, ASF2, VPS8, YPR158W-B, YML045W,
YDR316W-B, YOR142W-B, YKL183C-A, LOT5, FAS1, NMA1, GTA1, IES6, GLY1, YGR161C-D, SSA3, ADH1, AMN1, CDC19, YHR086W-A, RTC3, RPF1, SEC61, CSR1, SUT2, BSC1, OYE2, RCK1, YNR077C, VHR1,
RGI2, SOL4, MGA1, YBR012W-B, SDS23, OLE1, TOS3, PHD1, DRE2, YHR214C-C, YHR214C-B, TIF4631, LYS20, PUP2, KAP95, OPI10, HXT7, HXT6, YJR056C, FSH1, CYS3, YAP1801, SOL3, MPC2, YFL068W,
YER190C-B, RIB1, HEK2, UTH1, RIM15, HAC1, MHF1, DUF1, YPL150W, PRP46, YGR130C, YIR020C, NAT4, FLO11, MRX19, YOR032W-A, HMS1, PER33, ATG5, YOL155W-A, RPS17B, ADA2, AEP3, SOD1, YOR192C-C,
STP4, SIT4, PPX1, YHL008C, BUR6, CLN1, HSP30, ICS2, RPS3, HOF1, EIS1, IDI1, HOS3, YGR035W-A, YGR035C, CAX4, PIR1, ISF1, PST1, CHO2, CDC34, FYV6, PIR3, YLR410W-B, YLR410W-A,
YDR034C-D, RHO5, HXK2, YCH1, PCT1, ADE3, CYC1, ANB1, THI21, KCC4, AGP1, ZWF1, RHB1, UTP20, BMT6, HXT1, ADO1, CSA1, VPS4, DPB2, DIC1, YML133C, YHR218W, YHL049C, YER189W,
YBL111C, YIL163C, SUC2, YCL021W-A, PUT4, YGR161W-A, YFL002W-B, YCL020W, PUT7, YLR278C, ILS1, YNL134C, YPL257W, GRX3, MSP1, TLD1, MHP1, LEU2, IMD2, YAP5, MET28, SUR1, SNM1, LCL1, YOX1,
TSA1, PDC1, KTI12, ORC2, SOK2, YJL047C-A, UBX6, ITR2, SPE2, GAL11, PFK27, MED7, GRE3, RCF2, ARE2, SFK1, ASK1, MLH2, MAM3, GPD2, GPD1, YBL055C, TOD6, YIH1, TAH1,
UTR2, MTR2, YLL066W-B, CDC8, PGM2, PGM1, FAA4, COA6, YRF1-8, YRF1-7, YRF1-6, YRF1-5, YRF1-3, YRF1-2, YRF1-1, YPR202W, YFL064C, YDR261W-A, MSH4, SPI1, PEA2, YDR222W, FAT3, YKL096C-B, CWP2,
ALD4, TIM9, RSF2, BCH2, HXT4, TRX1, NAF1, ESBP6, NRM1, CSE2, RPN14, ZRT1, FBA1, BLI1, YPR203W, YFL065C, SBP1, RPL8A, RPL7A, RPS25A, SLA1, PDR3, LDB7, MNN4, YER158C,
YHR007C-A, SOD2, SNF11, CCW12, SUN4, RPL9B, REC104, LIN1, YPR015C, BAT2, YDR210W-A, RIO1, GCY1, SPO20, HSP31, HIS1, GIP2, HIM1, YKE4, TIM44, PTR3, CDC14, TIM13, HOM3, SFG1,
YCL042W, PDI1, GLK1, RPI1, RHO3, FAR3, MIT1, HRT1, YLR460C, YMR105W-A, UGX2, SFA1, ADH6, ADH5, ADH4, ADH3, SPO73, ACA1, YKU80, SLU7, RRD1, IMP2', TMC1, YLR412C-A, YDR034C-C,
INA1, NDE1, UFD4, MRT4, SED1, GPI12, CAT8, YNL194C, YNL193W, YBL029W, YBL029C-A, CTR1, YDR124W, TMA19, OAR1, NUP120, INO2, YJL043W, YHB1, ISU1, GIP3, ERG25, RPL15B, YRO2, YLR462W,
YEL075C, PRE1, YGL039W, SPL2, ARO9, GCN4, FKS1, RTN1, LYS4, AFT1, YGL188C-A, URA7, RPS26A, MRPL16, COX4, SEC59, BUD22, TDA1, HAS1, RPL33B, DFR1, CWP1, TPO2, CBF2, MSC6,
GDS1, RAD7, RPS9A, RPL21B, MOT1, YDR034C-A, BUD31, EFT2, EFT1, ATO3, YNG1, TDH2, RPL3, MPT5, MHO1, TRM12, SIM1, GIS4, DAL7, DAL3, KRS1, EHD3, TAL1, ILV5, YDR524C-B,
YCR102C, SNA2, RBA50, CIS3, RAD16, CYC8, LEU9, NUP192, HMG1, ARO5, PAM16, LSM5, FTR1, MRS4, SKN1, DDR2, UBC9, UBC5, TGL2, SCW10, FKS3, YIL054W, TCP1, RPS16B, GPP1,
CCT6, TEC1, RPL15A, ADE16, HHF1, GSP1, ATP14, SSN8, KSH1, RAD50, NRD1, YBR053C, VPS73, RPL28, RPL27A, RNR4, OM14, YDL009C, GRE2, APC11, HIS4, HHT2, HHF2, NOC4, ASN2,
ASN1, YER137C, AAG1, NDL1, HAP1, YEH1, PUF3, CMC4, RML2, IML2, RIM8, SAH1, HOG1, ERG28, YOR1, PXR1, CIT1, YNR014W, TPS2, TPS1, PHO91, YDR042C, MTL1, YLR326W, RPL38,
CRH1, BMH1, YPL088W, RLM1, FLO10, YAR068W, MCH5, RPB9, PTP3, NPY1, MNT3, MNP1, MIM1, MDM38, LAG2, MRPS35, CAF40, YAP1, IPT1, ERG6, SMT3, SKN7, SDH7, GNP1, GLC3,
ERG11, TPO1, HAP4, GLO4, CUE5, YOR338W, PRK1, BMT5, AIT1, INH1, YAL037W, YAL037C-A, HSP150, YML054C-A, YML053C, YCR024C-B, PMP1, PAA1, FMP16, CPP2, XBP1, SGA1, HEM12, BAP3, YOR072W-B,
SGO1, THI4, DCD1, CRP1, URA2, VAC7, UBP9, RPL16B, RPL11A, PRE2, AGE1, SOP4, RPS22A, RPS14B, PRE7, FUI1, YPT7, PHO23, SES1, ATG31, PKH1, MYO4, IZH1, FRT2, TOS2,
TBS1, PET54, APD1, GFA1, DFP3, SAT4, SKS1, RMI1, MMT1, YAL064W, YNL042W-B, HSH49, BOP3, ECM4, SWC5, PSA1, CYT1, YOP1, YPR196W, UPS3, SPO19, RPL5, PIB1, COX11, ATC1,
TIR1, SIW14, PCL2, PIL1, YVC1, YTM1, TCB1, PEX25, FSF1, CPS1, CAR1, ACO2, RIM101, MOT3, HTB2, HTB1, HTA2, HTA1, ADK1, PRC1, PKH2, MAC1, LCB1, IZH4, FBP1,
ASI1, NUS1, ORM1, YIL102C, PDR1, MIP6, MCM1, FET4, ERG4, ARG80, ARA2, MRH1, TIM10, GPA1, YLH47, RRG1, RPS13, PHO84, AIM7, SSM4, SRL1, SOL1, RPL10, RFU1, GMC1,
FMP25, ENV9, BUD20, RPL42B, RPL36A, CHS7, YDL186W, VMA1, RPS5, TAT2, DIS3, YLL053C, RPL20B, KEX1, CDC42, ARO8, AQY2, PMD1, GLC7, RPL14B, OSH7, YLR154C-G, RTK1, RPL8B, RPL41A,
RNP1, PAN1, FPS1, YOL014W, VMA3, SNU13, RPL33A, POC4, VOA1, GCN20, BUD9, YDL007C-A, RPT2, RPL16A, PDR16, MDV1, MCM7, CSM2, MTH1, MNN1, GCR1, YJR146W, TSA2, RPS4A, HMS2,
GUK1, YHL015W-A, MRX18, RPS20, PRP6, PPT1, PPA2, KRE6, HHT1, SPT7, PMP2, GTT3, YPR159C-A, PHS1, GPH1, ATG22, AAH1, GOT1, ECM33, CHO1, APT2, AAT2, SIS2, RPL4B, RAD61,
PSF1, AIM29, SFC1, RPL43B, RPL37A, YRB2, SSP120, SLM4, PDR15, MRP20, ARC15, RPL4A, RGS2, MEC1, HSL7, EDS1, CKS1, ATP1, VHS3, PRY1, LYS9, RPS12, PCL5, DML1, YOL166W-A,
SDH9, RPT6, NRK1, HIT1, EMP24, DGR1, CPT1, ALG13, YOL019W-A, TOS7, TKL1, YPL199C, RPL7B, OXR1, CTK2, EST3, FPT1, SPT8, SMI1, SLT2, RPL22B, PRY2, PDS5, MOB2, ERG3,
COG8, BNS1, SPB1, RPL31A, RDT1, MIC26, TCM62, RPS9B, NTC20, APS3, YJL028W, VPS53, RPS2, GIS1, YDR170W-A, SEC7, RSB1, YNL234W, YKL068W-A, YHR214W, YHR213W-B, YHR213W-A, YAR066W, YAR064W, RPS19A

Factor: HSF1 (stress-responsive transcription factor HSF1)
